nucleosome disassembly
Homo sapiens, Harmonizome dataset GO Biological Process Annotations 2025

The controlled breakdown of nucleosomes, the beadlike structural units of eukaryotic chromatin composed of histones and DNA. (Gene Ontology, GO_0006337)

Link: http://amigo.geneontology.org/amigo/term/GO:0006337
Set type: biological process
Association: gene-biological process associations from curated gene annotations
Measurement: association by literature curation

Genes (21):
ATAD2 GRWD1 SSRP1 SMARCC2 SET ARID2 NFE2 SMARCC1 H2BC1 HMGA1 SMARCD1 SMARCB1 SUPT16H SMARCE1 SMARCA4 ATAD2B SMARCD2 SMARCD3 ARID1A TNP1 H2AC25
